# intellectual developmental disorder, X-linked 93

Organism: Homo sapiens
Source: GenCC gene-disease validity submissions

Genes (1):
- BRWD3 (bromodomain and WD repeat domain containing 3): moderate (autosomal dominant, Ambry Genetics); strong (x-linked, Labcorp Genetics (formerly Invitae)) PMID:17668385 PMID:24462886; definitive (x-linked, G2P) PMID:17668385 PMID:24462886; strong (x-linked, PanelApp Australia) PMID:17668385 PMID:24462886

Identifier: MONDO:0010393
